GO term: methylosome
Species: Gallus gallus
Database: Gene Ontology annotations
Description: A large (20 S) protein complex that possesses protein arginine methyltransferase activity and modifies specific arginines to dimethylarginines in the arginine- and glycine-rich domains of several spliceosomal Sm proteins, thereby targeting these proteins to the survival of motor neurons (SMN) complex for assembly into small nuclear ribonucleoprotein (snRNP) core particles. Proteins found in the methylosome include the methyltransferase JBP1 (PRMT5), pICln (CLNS1A), MEP50 (WDR77), and unmethylated forms of SM proteins that have RG domains.
Identifier: GO:0034709
Synonyms: 20S methylosome; 20S methyltransferase complex
Parent terms: is a methyltransferase complex; part of cytoplasm
Aspect: cellular component
Evidence codes: IBA biological aspect of ancestor; IEA electronic annotation; ISS sequence or structural similarity

Genes annotated directly (3):
- WDR77 (WD repeat domain 77): part of, IBA; IEA
- SNRPN (small nuclear ribonucleoprotein polypeptide N): part of, ISS; IEA
- SNRPE (small nuclear ribonucleoprotein polypeptide E): part of, ISS

Genes annotated directly: part of, IEA (6):
CLNS1A PRMT5 RIOK1 SNRPD2 SNRPF SNRPGP15
